Organism: Caenorhabditis elegans
Source: Alliance of Genome Resources disease annotations
Evidence codes: IEA electronic annotation

Associated genes (4):
- noca-2 (EF-hand domain-containing protein): implicated via orthology, IEA based on Nin (Dme)
- dna-2 (DNA replication ATP-dependent helicase/nuclease DNA2): implicated via orthology, IEA based on DNA2 (Sce)
- wdr-4 (tRNA (guanine-N(7)-)-methyltransferase non-catalytic subunit): implicated via orthology, IEA based on TRM82 (Sce)
- atl-1 (Serine/threonine-protein kinase ATR;non-specific serine/threonine protein kinase): implicated via orthology, IEA based on Atr (Mmu)

Further genes annotated to more specific terms (3):
ZK1248.11, com-1, trul-1

Disease: Seckel syndrome
A syndrome characterized by intrauterine growth retardation and postnatal dwarfism with microcephaly and intellectual disability.
Identifier: DOID:0050569
Synonyms: bird-headed dwarfism; Harper's syndrome; microcephalic primordial dwarfism; SCKL; Virchow-Seckel dwarfism
Parent terms: is a autosomal recessive disease; is a syndrome; is a Multiple Abnormalities
Child terms with annotated genes: Seckel syndrome 9 (1); Seckel syndrome 1 (1); Seckel syndrome 10 (1); Seckel syndrome 8 (1); Seckel syndrome 7 (1); Seckel syndrome 2 (1)
